Gene set: pgc1
Species: Homo sapiens
Database: Harmonizome dataset GeneRIF Biological Term Annotations
Set type: biological term
Association: gene-biological term associations from literature-supported statements describing functions of genes
Measurement: association by literature curation

Genes (15):
ESRRA, HNF4A, PRDM16, PPARGC1B, APOA4, PPRC1, NR1H3, NRF1, PPARG, NR5A1, PPARGC1A, SREBF1, ACADM, PPARA, NR1I2
